U4 snRNP (GO:0005687)
Mus musculus, miEAA, GO Annotations indirect mature

microRNAs (9):
mmu-miR-3961 mmu-miR-335-3p mmu-miR-129-1-3p mmu-miR-669b-5p mmu-miR-1892 mmu-miR-129-2-3p mmu-miR-1298-5p mmu-miR-5120 mmu-miR-1896
